# TBX20 (T-box transcription factor 20)

Organism: Homo sapiens
Source: ChEA3 tissue library, osteoblast
Content: genes co-expressed with the factor in samples of this tissue

Co-expressed genes (300):
SP9, CDX2, BHLHE23, CARD18, GRPEL2P3, IGHV7-81, IGLC3, OR2AT2P, OR7E163P, RP11-273P3.1, RP11-63E5.1, SCGB1C1, TRDV2, CIR1P2, MAGEB6, UTF1, ACTA1, DLL1, L1CAM, ACTC1, UTS2R, SOX21, LTK, LHX6, BEND4,
MYMK, TNFRSF13C, MNX1, IRS4, GPR179, TAC3, PAX7, CAMKV, TNNI1, MYF5, SHD, CYP4F32P, MAGEB2, RP11-408E5.4, AC006548.26, AC073464.11, AP000362.1, CASP1P1, CH17-60O17.1, CH17-60O17.4, CTD-2272G21.1, CTD-2526L21.2, CTD-2587H24.4, CTD-2651B20.2, DUX4L10,
DUX4L11, DUX4L14, DUX4L15, ENSAP3, FAM8A3P, FGFR1OP2P1, GKN3P, HBZ, HMGB1P29, IGHV3-42, IGHV3-79, IGLV3-29, IGLV7-46, KRTAP8-2P, LA16C-349E11.1, MGAT2P1, MRPL50P1, MTCO2P4, MYCLP2, NCOR1P3, OR8S21P, PPP1R2P5, RP11-1149M3.2, RP11-130N24.2, RP11-16F15.4,
RP11-179A10.3, RP11-197B12.1, RP11-294C11.11, RP11-294C11.3, RP11-300I6.5, RP11-366M4.14, RP11-432M8.19, RP11-544M22.3, RP11-636N17.1, RP11-983G14.2, RP4-607J2.1, RPP40P2, SSR1P2, TRBV12-2, TRIM43CP, UGT1A5, UNCX, USP17L12, USP17L21, VDAC1P12, VN1R91P, GAGE12C, GAGE12D, PPP1R26P3, RP1-66C13.4,
RPL7P3, TRIM51BP, MYOD1, VGLL2, CHRND, GATA5, OR10R3P, RP6-24A23.6, RAPSN, SMYD1, WT1, WNT3A, MYL1, F13A1, RP11-320N7.1, MEPE, KCNH2, AC006022.4, AF238380.8, FAM166AP1, FGF4, FIGLA, IL6RP1, MS4A13, OR7E83P,
RP11-230C9.1, RP5-1100H13.3, RP5-831C21.1, SPIC, TRIM49D1, YY1P1, MYH7, CDH15, RP1-302G2.5, C6orf15, ELAVL2, ASB5, NES, NCAPGP2, GABRA3, XAGE1A, LBX1, POU4F1, BECN2, BPIFA1, SOX8, NPY5R, MSTN, MYL2, FOXD3,
PRRT4, NKX2-1, ADGRA1, MYBPC1, NOP56P2, PAGE2, PRAME, AVPR2, HOXB8, KCNQ2, MYOG, AHCYP3, ALPK3, AMH, CHRNA1, NRAP, LAD1, ADGRG6, OR2W3, HOXB6, EPHA7, HOXB5, FITM1, KLHL41, CBFA2T3,
SAGE1, TNNT2, FNDC5, NGFR, SFRP5, MYO18B, XIRP2, SBK2, MMP9, SGCA, NKX2-4, TRIM55, CAV3, CT45A10, RP11-775A1.2, DUSP9, MYL11, GZMB, DUSP13B, HS3ST5, RP11-723C11.2, KLK8, MYF6, HOXB9, RP11-34E5.4,
DUX4L13, GH2, IGHVII-65-1, MAPK15, PRR35, TNNC1, GNAZ, MB, FLT4, HOXB3, CKM, MYBPH, NNAT, GATA4, HMX1, VSIG2, JPH1, ACTB, TCF15, GALNT13, ELMOD1, CTBP2P2, KLHL40, MAGEA2, ARPP21,
IGFBPL1, BMP7, MAGEA1, ARHGAP4, CHRNG, PAGE5, TRIM58, MYO3A, MPO, OLIG2, PITX3, NKX3-2, GATM, PRDM13, TMEM235, MAGEA4, ILF3, SKP2, NWD2, RBFOX1, AC079987.2, RP13-26D14.2, TRGV2, HOOK1, C1orf226,
FAM163B, GBX1, MUSK, NKX2-8, CHRNA4, VASH2, FGFR4, MEGF10, EN2, MGAT5B, FXYD6, SMPX, CAVIN2, TP73, PDX1, RASGRF1, RP11-551L14.8, PRF1, RP11-96L14.8, C12orf42, TMEM229A, TNNT3, CTD-2318O12.1, NKX1-2, PRPH,
ZBED10P, SFTA3, HAND1, COX6A2, DOK7, RP1-85D24.1, LYPD6, CHRNB1, QRFPR, LIN28B, OR2T8, LHX1, GPC2, GABRQ, YBX2, IGKV1OR-2, FRMPD1, KCNJ4, ADM5, MATK, ART2P, MYCL, NUP210P1, RP11-169D4.4, RPL23AP28
